# MOS (MOS proto-oncogene, serine/threonine kinase)

Organism: Homo sapiens
Source: KEA3, HIPPIE library
Content: binding partners from HIPPIE

Interacting proteins (55):
- ACTN2 (actinin alpha 2)
- AHSA2P (activator of HSP90 ATPase homolog 2, pseudogene)
- ATRIP (ATR interacting protein)
- BAG2 (BAG cochaperone 2)
- BIRC6 (baculoviral IAP repeat containing 6)
- BMPR2 (bone morphogenetic protein receptor type 2)
- CACYBP (calcyclin binding protein)
- CALCOCO2 (calcium binding and coiled-coil domain 2)
- CBY2 (chibby family member 2)
- CCDC102B (coiled-coil domain containing 102B)
- CCDC136 (coiled-coil domain containing 136)
- CCDC33 (coiled-coil domain containing 33)
- CCNDBP1 (cyclin D1 binding protein 1)
- CDC37 (cell division cycle 37, HSP90 cochaperone)
- CDH1 (cadherin 1)
- DYDC1 (DPY30 domain containing 1)
- FKBP5 (FKBP prolyl isomerase 5)
- FKBPL (FKBP prolyl isomerase like)
- FYN (FYN proto-oncogene, Src family tyrosine kinase)
- GFAP (glial fibrillary acidic protein)
- GOLGA2 (golgin A2)
- HECW2 (HECT, C2 and WW domain containing E3 ubiquitin protein ligase 2)
- HOMER3 (homer scaffold protein 3)
- HSF2 (heat shock transcription factor 2)
- HSP90AA1 (heat shock protein 90 alpha family class A member 1)
- HSP90AB1 (heat shock protein 90 alpha family class B member 1)
- HSPA4 (heat shock protein family A (Hsp70) member 4)
- KIFC3 (kinesin family member C3)
- KRT13 (keratin 13)
- KRT15 (keratin 15)
- LZTS2 (leucine zipper tumor suppressor 2)
- MAP2K2 (mitogen-activated protein kinase kinase 2)
- MID2 (midline 2)
- MLF1 (myeloid leukemia factor 1)
- MRAS (muscle RAS oncogene homolog)
- MTMR9 (myotubularin related protein 9)
- MYOD1 (myogenic differentiation 1)
- NUDC (nuclear distribution C, dynein complex regulator)
- NUDCD3 (NudC domain containing 3)
- PKMYT1 (protein kinase, membrane associated tyrosine/threonine 1)
- PPP2R5A (protein phosphatase 2 regulatory subunit B'alpha)
- PPP2R5E (protein phosphatase 2 regulatory subunit B'epsilon)
- PSMD2 (proteasome 26S subunit ubiquitin receptor, non-ATPase 2)
- RHOU (ras homolog family member U)
- RRAS (RAS related)
- SEC24C (SEC24 homolog C, COPII component)
- SGTA (small glutamine rich tetratricopeptide repeat co-chaperone alpha)
- SSX2IP (SSX family member 2 interacting protein)
- STIP1 (stress induced phosphoprotein 1)
- STK25 (serine/threonine kinase 25)
- STK26 (serine/threonine kinase 26)
- STUB1 (STIP1 homology and U-box containing protein 1)
- TRAF1 (TNF receptor associated factor 1)
- TTC1 (tetratricopeptide repeat domain 1)
- USHBP1 (USH1 protein network component harmonin binding protein 1)
